Set: Trachea-neutrophil
Species: Homo sapiens
Database: Enrichr library Tabula Sapiens
Set type: marker genes of a cell type
Resource: https://tabula-sapiens-portal.ds.czbiohub.org/

Genes (100):
- PNRC1 (proline rich nuclear receptor coactivator 1)
- CST7 (cystatin F)
- MCL1 (MCL1 apoptosis regulator, BCL2 family member)
- MXD1 (MAX dimerization protein 1)
- BASP1 (brain abundant membrane attached signal protein 1)
- SH3BGRL3 (SH3 domain binding glutamate rich protein like 3)
- VNN2 (vanin 2)
- LAPTM5 (lysosomal protein transmembrane 5)
- EFHD2 (EF-hand domain family member D2)
- ACSL1 (acyl-CoA synthetase long chain family member 1)
- S100P (S100 calcium binding protein P)
- CD44 (CD44 molecule (IN blood group))
- PLEK (pleckstrin)
- CSF3R (colony stimulating factor 3 receptor)
- TPT1 (tumor protein, translationally-controlled 1)
- TYROBP (transmembrane immune signaling adaptor TYROBP)
- CD177 (CD177 molecule)
- IER2 (immediate early response 2)
- C5AR1 (complement C5a receptor 1)
- IVNS1ABP (influenza virus NS1A binding protein)
- IFITM2 (interferon induced transmembrane protein 2)
- HLA-B (major histocompatibility complex, class I, B)
- FTH1 (ferritin heavy chain 1)
- STXBP2 (syntaxin binding protein 2)
- GCA (grancalcin)
- ADM (adrenomedullin)
- PROK2 (prokineticin 2)
- SRGN (serglycin)
- CYSTM1 (cysteine rich transmembrane module containing 1)
- S100A4 (S100 calcium binding protein A4)
- MYL12A (myosin light chain 12A)
- ITGB2 (integrin subunit beta 2)
- TPM3 (tropomyosin 3)
- PTPRC (protein tyrosine phosphatase receptor type C)
- IL1R2 (interleukin 1 receptor type 2)
- CD55 (CD55 molecule (Cromer blood group))
- H3-3A (H3.3 histone A)
- MYL6 (myosin light chain 6)
- SERPINB1 (serpin family B member 1)
- TMSB4X (thymosin beta 4 X-linked)
- SDCBP (syndecan binding protein)
- TSPO (translocator protein)
- ZFP36L1 (ZFP36 like 1 zinc finger CCCH-type)
- HLA-E (major histocompatibility complex, class I, E)
- S100A12 (S100 calcium binding protein A12)
- BCL2A1 (BCL2 related protein A1)
- MT-CO2 (mitochondrially encoded cytochrome c oxidase II)
- TIMP1 (TIMP metallopeptidase inhibitor 1)
- ITM2B (integral membrane protein 2B)
- FCER1G (Fc epsilon receptor Ig)
- OAZ1 (ornithine decarboxylase antizyme 1)
- GAPDH (glyceraldehyde-3-phosphate dehydrogenase)
- FOS (Fos proto-oncogene, AP-1 transcription factor subunit)
- H3-3B (H3.3 histone B)
- CLIC1 (CLIC family member 1)
- TUBA1A (tubulin alpha 1a)
- NAMPT (nicotinamide phosphoribosyltransferase)
- SOD2 (superoxide dismutase 2)
- CXCL8 (C-X-C motif chemokine ligand 8)
- S100A9 (S100 calcium binding protein A9)
- FPR1 (formyl peptide receptor 1)
- FYB1 (FYN binding protein 1)
- HLA-A (major histocompatibility complex, class I, A)
- B2M (beta-2-microglobulin)
- NFKBIA (NFKB inhibitor alpha)
- SLC2A3 (solute carrier family 2 member 3)
- GLUL (glutamate-ammonia ligase)
- SERPINA1 (serpin family A member 1)
- ZFP36 (ZFP36 zinc finger CCCH-type)
- ACTG1 (actin gamma 1)
- SLC25A37 (solute carrier family 25 member 37)
- NFKBIZ (NFKB inhibitor zeta)
- S100A11 (S100 calcium binding protein A11)
- IFITM1 (interferon induced transmembrane protein 1)
- COTL1 (coactosin like F-actin binding protein 1)
- RNF149 (ring finger protein 149)
- MNDA (myeloid cell nuclear differentiation antigen)
- AIF1 (allograft inflammatory factor 1)
- PLAUR (plasminogen activator, urokinase receptor)
- FCGR2A (Fc gamma receptor IIa)
- MT-CO3 (mitochondrially encoded cytochrome c oxidase III)
- FTL (ferritin light chain)
- S100A8 (S100 calcium binding protein A8)
- ALOX5AP (arachidonate 5-lipoxygenase activating protein)
- VIM (vimentin)
- GMFG (glia maturation factor gamma)
- PFN1 (profilin 1)
- CEBPB (CCAAT enhancer binding protein beta)
- CD63 (CD63 molecule)
- ATP5F1E (ATP synthase F1 subunit epsilon)
- AQP9 (aquaporin 9)
- MARCKS (myristoylated alanine rich protein kinase C substrate)
- NIBAN1 (niban apoptosis regulator 1)
- EGR1 (early growth response 1)
- CYBA (cytochrome b-245 alpha chain)
- G0S2 (G0/G1 switch 2)
- LITAF (lipopolysaccharide induced TNF factor)
- BTG1 (BTG anti-proliferation factor 1)
- HLA-C (major histocompatibility complex, class I, C)
- S100A6 (S100 calcium binding protein A6)
